Gene list: PMC5682227 F2
Species: Homo sapiens
Database: Enrichr library PFOCR Pathways 2023
Study: PMC5682227
Set type: genes read from a pathway figure of a published paper
Resource: https://pfocr.wikipathways.org/

Genes (13):
CD40 CYBB GATA2 IFNGR2 IKBKB IL12RB1 IRF8 ISG15 JAK1 NFKBIA STAT1 STAT4 TYK2
